# insulin secretion involved in cellular response to glucose stimulus

Organism: Sus scrofa
Source: Gene Ontology annotations
Aspect: biological process
Evidence codes: IBA biological aspect of ancestor; IEA electronic annotation

The regulated release of proinsulin from secretory granules (B granules) in the B cells of the pancreas; accompanied by cleavage of proinsulin to form mature insulin, in response to a glucose stimulus.

Genes annotated directly (5):
- FSHB (follicle stimulating hormone subunit beta): involved in, IEA
- FSHR (follicle stimulating hormone receptor): involved in, IEA
- PTPRN (protein tyrosine phosphatase receptor type N): involved in, IBA
- PTPRN2 (protein tyrosine phosphatase receptor type N2): involved in, IBA
- RAB11FIP2 (RAB11 family interacting protein 2): involved in, IEA

Identifier: GO:0035773
Synonyms: insulin secretion involved in cellular response to glucose
Parent terms: is a insulin secretion; is a establishment of localization in cell; part of cellular response to glucose stimulus
